Organism: Mus musculus
Source: miEAA, GO Annotations indirect mature

microRNAs (13):
- mmu-miR-155-5p
- mmu-miR-34b-5p
- mmu-miR-1192
- mmu-miR-126a-5p
- mmu-miR-495-3p
- mmu-miR-22-3p
- mmu-miR-1199-5p
- mmu-miR-883a-5p
- mmu-miR-9-5p
- mmu-miR-126a-3p
- mmu-miR-3473c
- mmu-miR-1a-3p
- mmu-miR-15a-5p

microRNA set: negative regulation of protein localization to chromatin (GO:0120186)
